Organism: Homo sapiens
Source: ChEA3 tissue library, heart
Content: genes co-expressed with the factor in samples of this tissue

Co-expressed genes (300):
DTL, CSE1L, SKA1, STIL, RFWD3, PRIM1, NEMP1, MCM10, GINS1, FIRRM, CCDC77, CDC6, CHEK1, RAD51AP1, KIF4A, EXO1, ZNF134, EZH2, RFC3, TRIM71, DEPDC1B, DDIAS, KIF23, FANCD2, CSNK2A2,
MASTL, NCAPH, CPAP, KIF15, MCM8, CBX5, RRM2, WDHD1, CEP72, BNIP3P17, BRIP1, CIT, ZNF695, ZNF280B, HASPIN, FBXO5, TOX3, BUB1B, KIF18A, NUP155, HELLS, NUP50, SKA3, FGD6, CPSF3,
SENP1, TET1, PROM1, LRRN1, POLD3, SEPTIN3, MSH2, SPDL1, KDM6A, ACVR2B, NR6A1, ARHGAP19, TPM3P9, SINHCAF, UGT3A2, REST, ZBTB39, ST8SIA3, CDC25A, ESPL1, SGPL1, PAICS, ZNF195, STOX1, SMARCC1,
STRBP, PRDM1, H2AZ1, CCNB2, FANCI, TOPBP1, ESRP1, ZIK1, RMI2, SLC35B4, SALL1, LRIG3, AUNIP, MINAR1, SMC3, HJURP, ZNF92, FLRT3, CCNJ, DDX18, CDC25C, MCM6, CDC7, ZNF124, ATP6V0A2,
ZNF85, POLE, SYT10, RPL6, CNOT1, KIF24, KDM1A, ZNF571, PLK4, SIN3A, AADAT, ALG8, HACD3, XRCC5, SCAF4, RBM12, KIF5C, NCAPG, NDC1, RFC5, GRHL2, CAPN13, CDCA7, USP51, CCDC138,
RP11-175P13.3, SRSF7, ZNF730, NUP153, FLVCR1, GINS2, NPM1, MSH6, KIAA1958, NUCLEOLIN, SUV39H2, ZNF608, FANCA, ZNF660, DNA2, DLGAP5, TTLL4, RAB25, ZNF280C, POLA1, NASP, CTCF, PROKR1, FZD5, ARID2,
NPM1P43, SFPQ, ZNF649, DCLRE1B, CASP2, ZNF43, MREG, NKAIN1, SP1, SMC1A, FAM234B, SRSF3, TET3, PNN, CKAP5, BORA, WNK3, HNF1B, DGKK, ZGRF1, SAP130, TIMELESS, NUP205, ENO1P2, JADE3,
CIP2A, RP11-551G24.2, ANKRD61, AFF2, ZNF852, RAD54L, QSER1, BTF3L4, BAZ1B, ORC1, CCKBR, PPAT, CBX1, TTI1, NEO1, CSTF3, ZC4H2, OTX1, ZNF681, ZNF391, HMGXB4, TIAM2, MTF2, CTTNBP2, SPAG5,
TIAM1, TCF20, RPS3AP34, RPL5, LYPD6, SCML2, RACGAP1, PRRC2C, ZDHHC23, RP11-598P20.3, RNFT2, GPR19, UNC5D, ARHGAP11A, MEX3C, RBL1, CDC45, RBBP8, C4orf46, CECR2, NUP160, STXBP5L, POU2F1, LSM12P1, PSPC1,
MND1, ALDH7A1, ZNF473, FUBP1, WFDC2, SLC10A4, E2F5, ZKSCAN2, NRP2, SLC17A8, VN1R81P, MIS12, PRR14L, BRAP, FAT3, FOXA1, ITLN2, ZNF334, SLC25A39P1, SLC16A9, ZSWIM6, SRSF2, MAK, CELSR3, HIC2,
ZSCAN25, MKI67, MAP3K9, BEND3, CCDC34, ZNF207, ARHGAP32, ANAPC1, DYDC2, RAD54L2, BMPER, PTPN13, FAM89A, IPO9, ZNF714, PPM1H, TLK2, TJP1, E2F2, FOLR1, DDX52, PSTPIP2, SLC2A3, KIF20A, PABPC1P1,
RP11-589M4.4, PRKDC, CGN, URB2, VANGL2, CASK, P3H2, CTNND1, CDCA3, UMPS, ZSCAN16, ZSCAN21, CCNA2, NELL2, SOFU1, SMARCAD1, OVOL2, SNX5, BLM, KSR2, KCNK10, KIT, PAXIP1, TOP2A, SPIN4

Transcription factor: ZNF93 (zinc finger protein 93)
